Transcription factor: RUNX3 (RUNX family transcription factor 3)
Species: Homo sapiens
Database: ChEA3, Enrichr query co-occurrence library
Content: the 300 genes that most often appear with the factor in gene lists submitted for enrichment analysis

Co-occurring genes (299):
BHLHE40 CXCR4 CCL5 AURKB ETS1 ITGB2 LAPTM5 CD44 IRF8 RAC2 FOS IRF1 EGR1 IL7R CXCL10 RUNX1 TNFRSF1B TNFAIP3 CD74 IL10RA ARL4C PXDN PRDM1 STAT1 THBS1
NCOA3 HHAT IKZF1 SRGN RGS1 RUNX2 PTPRC TOX4 CDKN1A PLEK HOOK2 JUN ITGAL VIM ATF3 BIRC3 TGFBI SMIM29 SOCS3 CD52 ICAM1 PLPPR3 STAT4 CCND2 CCR7
CD48 KLF6 CORO1A CYTIP LEF1 EGR2 ISG20 GATA3 LSP1 FYN IRF4 IL2RB PLAUR CD53 PIK3CD LGALS13 DLEC1 S100A4 CD83 DUSP5 ARHGDIB PTGS2 FYB1 MYC WIPF1
RGS2 SGK1 CTSS GBP2 LCK FLI1 FGR PDE4B ALOX5AP MAFB GADD45B BCL2 TINAGL1 LYN ITGB7 ID2 SEPSECS PRKCB IFITM1 CHST11 LRIG1 MEF2C CST7 FOSL2 SERPINE1
SELL PTP4A3 JUNB TRAF3 CD69 IL2RG BCL3 NR4A2 MYO1G CD2 DUSP6 LCP2 HCLS1 FXYD5 ITM2C ADAM19 CEBPB ANXA1 SLC2A3 SEC14L2 DDR2 IRF7 DDIT4 DOCK2 INPP5D
ITGA4 SPI1 CTSC NIBAN1 MYO1F LTB IL1B SOCS1 SELPLG HCK DUSP2 CCL2 CCND1 VCAN KLF4 ARHGAP45 ISG15 RORA SMAD3 FCER1G MRTFA PTGER4 SAMSN1 DUSP12 RASSF2
CYP1B1 IFIT3 MMP9 RIPOR2 EMP3 CYTH4 DUSP4 ADAM8 SMAD7 NR4A3 PMAIP1 NFKBIA IFITM3 SLAMF7 LGALS1 SLC16A3 CD86 TGFB1 TGM2 MAF COTL1 NLRC5 NDRG1 TNFAIP2 CXXC1
COL1A1 PSMB9 RGS18 MT2A DOCK10 NCF4 PFKFB3 PTPN6 KLF2 LGALS3 CELSR1 GPR183 SLC7A5 AHNAK LONP1 CASP1 BCL6 RASSF5 BASP1 BTG2 ZFP36 TYROBP CD8A PRKCH BCL11B
CYBB ZEB2 TXNIP STAT3 FN1 LITAF HMOX1 PREX1 IER3 NKG7 TCF7 HOOK1 RASGRP1 CD247 IL21R NFKB1 THEMIS2 CSF1R CELF2 FGL2 BST2 FOSL1 NR4A1 EPSTI1 NFATC2
TENT5C NFATC1 VCAM1 GBP5 MAFF TNF VEGFA GDF15 FOSB TIMP1 SOX9 PRF1 BCL11A CD37 S100A9 CSTB PSMB8 TRAF1 ANXA2 LY86 PKN1 C1QB ARHGAP9 SEMA4D LOXL2
SYK ITGAX HECA IFI30 GPR65 TCF7L2 PSTPIP1 STK17B CARD11 ACTN1 RFTN1 GFI1 TNC CEBPD STX11 CSF1 HOOK3 PLAU CD40 NCF2 PTPN22 OASL PLXNC1 IFI44 EGR3
PIK3AP1 ZBP1 MELTF ADGRE5 S100A6 ADM EVL ARHGAP30 ARID5A APBB1IP CAPG MKI67 SLC2A1 PTPRE PRNP CNRIP1 CD3D ADRB2 CSF2RB FSCN1 CYFIP2 C3 GLIPR2 RHOH
